Transcription factor: DAXX (death domain associated protein)
Organism: Homo sapiens
Source: TFLink, small- and large-scale evidence (part 2 of 2)

Targets, continued:
TPBG, NPC1, MCCC1, IBTK, CDK13, DHCR24, MYG1, ITGA3, QSOX1, PDZD2, GTPBP3, GABARAPL1, HYAL2, PPM1H, CTDNEP1, MPV17L2, PIAS3, DENND10, RUNX1T1, SMAD2, AGO2, TUFT1, GRB7, OXSR1, TAF6L,
FBXO30, SCAF11, SLC37A2, HLA-DMA, ARHGAP15, ATP2C1, GLI3, FAM13A, PCMT1, S1PR2, ITGBL1, FOSL1, MIA2, CDKN2AIP, HOXA13, ANXA10, UBA1, SATB1, CD109, ZNF441, SET, ZNF563, SPRY2, PRELID1, SLC1A4,
SLC35D2, CD99L2, RBM47, SIRPB2, IL15, SCNN1D, DYNC1H1, GNA12, TIMCC, ADCY3, CDHR2, KTI12, PDCD1, LLGL2, ZFAT, FAM53C, TRANK1, AGTPBP1, SH3BGR, ZC2HC1A, PGS1, SDE2, SP110, DGKD, DCLK1,
THBS3, ASCC1, MGAT1, FBH1, C7orf25, RAB22A, NFE2L2, CYP26B1, TRIP10, TMEM51, P2RY6, CZIB, TSNARE1, SNAPC1, VPS37C, CCDC88A, DLST, JKAMP, RNF26, HMGXB3, ATP6V0A4, ABL2, TRMT1, KIAA1671, GLIS1,
RNF214, GLRX5, SOS2, CERS2, ZNF320, ASPSCR1, SLC35B4, STK17A, ATP8B3, RAD52, ZNF695, ACACA, ANXA5, PNPLA2, TFPI, LGALS3, GIGYF1, IL7, SPPL3, TCOF1, ARHGEF38, ESPNL, MRPL36, APOL6, TMEM14B,
ASB1, CTPS2, WDR62, SLC12A8, GGH, NEURL2, MAP9, NECTIN2, TRMT2A, F3, PDZD9, TRIM71, BDKRB2, RXFP4, MAT2B, DNAJB1, ZEB1, PGBD1, ZNF805, CEP41, DCSTAMP, ZNF18, FAAP20, C2CD2, NNMT,
TRAF3, S100A2, CEPT1, NSL1, PCDH20, VEZT, PRSS22, DNAJC17, CCDC8, UPF3B, NELFCD, SLC26A11, TYK2, CENPC, SNX8, CCDC38, CALCOCO2, ZNF250, CDCP1, TMSB10, RTF2, USP24, RGS19, ALG3, KMT2B,
SLC25A4, PBX3, DPP9, WWTR1, KAT14, MATR3, TNFAIP3, EFCAB13, TRAF7, ARCN1, HOXA6, TRIM54, FMNL1, ZNF260, CYP1A1, CDC14A, DIABLO, KIF4A, KLHL20, CLDN5, RRN3, NDUFS7, EHMT1, STK38, NCOA4,
SSR3, PGAP1, INTS1, NT5DC1, PRIM1, BSDC1, CHST2, ATF3, LAMA1, L3HYPDH, APOBEC3H, GHR, CSF2, KLRC1, CEBPD, PLXDC1, SLC8B1, MGLL, CCDC148, TNNC1, NDUFS1, ODAD3, SEC24C, MYH9, SCFD1,
CAMK2B, EEF1AKMT3, MRPS11, SCAMP1, COX18, CHORDC1, ZNF451, GALE, ZNF3, SERTAD2, AGO1, PPP1CB, STARD7, SLC3A2, N4BP2L1, ZC3HAV1, LSM10, BLOC1S5, COL4A2, LRATD2, BAMBI, TNIK, VSIG1, ZC2HC1C, CDS2,
SNCG, WSB2, MGAT5, ENOPH1, TACC3, TRIO, ZBTB38, ACMSD, ELL, CFAP298-TCP10L, TMEM87A, BBS12, EPB41L2, ANAPC15, SPATA13, USP34, ZSWIM3, HIGD1A, CRELD2, CCRL2, CYTH4, GARIN2, SCO2, ERI2, CLYBL,
TYW5, MACROD1, SKI, C1orf35, SERPINB7, CCDC78, EFNA3, CCDC107, SNRNP25, LPIN1, FXR1, NQO2, PDSS1, PHKA2, MAT2A, PAK6, RPL32, NIPBL, XRCC4, ZNF862, FCHO2, SCNN1A, KMT5A, MSH3, BOLA3,
PLEKHH3, INTS10, LRP10, ELP2, JMJD1C, ABT1, H2AC11, TTC6, SCUBE1, PDCD5, NDUFA2, ABHD14A-ACY1, MPP1, RAB11FIP1, DDX47, LFNG, PINK1, RNF145, USP48, ECE2, OSBPL2, ADPRHL1, FKBP1A, C1orf105, RHOB,
CCND1, THOP1, PDLIM1, PUM1, ALKBH4, PRKAR1A, SBF2, THEM4, RCAN1, PTK6, NAE1, APOLD1, BORA, PIWIL4, RAB34, MTFP1, TCP11, UBA6, FHIT, AHNAK, PFKFB4, FAM9B, PTGER2, GPR137B, SLC12A6,
H2AC25, BGLAP, EEF1A2, ARFGEF2, GATD1, EBPL, MARK2, AFG1L, CTNNBIP1, SYNJ2BP-COX16, USP43, ALG2, FMN1, DDAH2, NPTX1, STEAP2, JADE1, GPN3, ETF1, ZNF19, MPP4, AQP5, MYD88, ACSF2, SEMA3A,
USP12, ZNF775, AFG3L2, BAZ2A, CFAP20, GDE1, BAZ2B, RNF212, RBKS, RRAS, PFKM, TRAPPC9, CNOT9, SMARCD2, DHTKD1, DCPH1, UEVLD, SMARCA5, TNIP2, LIMS1, ELSPBP1, XXYLT1, TNPO3, SLC26A5, FPGS,
AOX1, SLX9, RAPGEF5, MTCH2, EIF2AK3, AGAP1, CYB5A, WDR17, CCDC149, TFPI2, SCAND1, LHFPL2, OCEL1, RNF31, BMPR1A, ZNF593, ELANE, UBE3D, IFNGR2, TRAK2, TMEM275, NPHP1, TCF4, RAB29, PTPRK,
BRWD1, MFAP2, ZNF292, PLBD2, ODR4, SYNGR2, POMT2, PTK2B, NPAS2, EIF4B, ZZEF1, UBTF, GALNT13, UXS1, KAT6B, ZC3H11A, MOB3C, SOD3, STX18, ZNF823, NBPF19, RAD17, PRRT2, NISCH, C8orf74,
ITPR3, TM4SF19, NOVA1, TNC, LPAR1, SLC44A2, PIK3R3, TOGARAM1, MYL2, ARL6IP6, CHCHD1, OSBPL5, NAB1, UBE2T, SUPT5H, PRR29, TPR, PMM1, DHRS11, SPICE1, BLCAP, SPATA6, AKR1B10, CBFA2T2, NHLRC3,
SNRPF, ANKHD1, NAGA, LSP1, EIF3I, MANSC4, TMEM231, NUDT3, ZFP91-CNTF, NXPE2, DAAM1, ZNF217, ZNF354A, PCID2, CYC1, RNF130, VSIG10, SSR2, GNL1, FNIP1, RARG, PSPH, YES1, SLMAP, ZNRF2,
BCAM, GPR183, MED24, TNNT1, HEMK1, RNF180, TAF4, ANKRD13C-DT, LCLAT1, WASF2, NR2F6, FLACC1, GEMIN6, U2AF2, BCAN, COG7, RAI14, BRD8, GPR39, HMBS, CITED4, MYADM, CAPN7, SLC51B, NTRK1,
C19orf33, SLC43A3, MCRIP2, CHCT1, KDM6B, NDUFA6, LRRC8A, DNAH14, WDR26, GOLGA5, PITHD1, GNAS, DOK2, RPS19, ANKS6, SCML2, USP38, SNRPA1, KDM4A, ZNF318, RUSC1, ZNF787, MYPOP, CCNB1, GPC1,
PRPF31, NCF2, CDC34, HNRNPU, PERM1, NSRP1, NLRP10, YPEL2, FAH, ZBTB47, AIMP2, HEATR5A, STYX, EXOSC3, OPA1, CXCL1, SLC9A1, CORO2A, AHCY, TBX6, HADH, ADRA1B, DYNLT1, SIRT3, WDHD1,
MIA3, CMSS1, ITGB5, IRS1, SLC25A35, FSCN1, GLP2R, H6PD, C1orf232, CALHM3, SORT1, WDR54, PSMB4, XBP1, CCT6A, PPP2R5B, RNF7, PLEKHG3, UBE4A, USO1, CLDN7, PTPA, IFT88, LLPH, AP4B1,
AK6, WDR44, SIM2, TRIM56, COLEC11, ATIC, SETD5, PSMD8, CWC25, ABCC3, FCSK, SMIM12, NUMBL, RBP4, CPEB3, CDR2L, AFTPH, CISH, AKR7A2, TMEM184A, RPF1, RNF34, PLEKHG7, EFR3B, ASB7,
VARS1, PDE4D, HAS3, TEX14, SLC34A1, PARP14, DENND4C, PTPRF, AIG1, PARN, PMPCB, PSAPL1, ECH1, FERMT2, SNRPD3, TEX15, ITGA2B, PDE12, ATP13A4, ZNF813, EI24, PPAT, BBOF1, PRSS3, ZSCAN22,
SH3RF2, PHLDB1, ARSB, POLR3A, MYBPH, EEF1A1, JMJD8, B3GNT5, DNM2, MTX1, HS3ST5, DPY19L1, CLEC20A, SEL1L, MST1R, RPL35A, MAFF, COPG1, METTL13, PSMD2, CCDC69, EXOC7, RPL34, EEF1G, VOPP1,
MYL6, ABCB10, MIDN, CTH, CDH7, VAT1, SP4, XIRP2, HEG1, TMEM165, RREB1, TTC3, EFL1, CCDC18, SLC25A37, PABPC1L, C20orf96, NFKBIA, MIX23, PRP4K, PLOD3, GUCA2A, PGM1, CTBP2, FBXW7,
FZD7, MBD6, TIMP3, PRMT1, PDHB, GSDMC, UPF3A, SESTD1, CA14, KLHL3, ZNF747, CDS1, TPRG1, DDHD1, TBP, ZBTB45, ZCWPW2, AKAP6, NUTM1, CPOX, PRKG1, ANKRD11, RHPN2, IL33R, NOL3,
ISYNA1, RAD9A, TRIM31, ZBTB24, ADGRG1, RARRES1, BRCA1, AKAP17A, SHLD3, PML, ZDHHC5, LYSMD3, TMX3, BIRC6, PROSER3, SPP1, MINDY3, CD63, ANKS1A, CRNKL1, MCC, CLIC1, MRPS33, SENP1, MIF4GD,
TSPAN19, PHACTR4, MRPL46, HERC5, NDRG4, CBR3, SUSD1, SH2B3, KLHL4, ACKR2, POP4, EIF4G3, CCN3, PPP4R3A, KCP, ATXN1L, C4orf51, CDH11, CCDC9B, ADO, TMBIM6, QSOX2, B4GALT4, GPNMB, APOBEC3C,
B4GALNT4, HBP1, ZNF8, RTBDN, GFAP, SLC22A5, TMEM63A, RTN4, RYK, PLEKHA4, TRIM3, SPAAR, USP25, LOX, ELF1, GOLGA1, PRKAB2, FADS3, C2CD3, PHF14, AIFM2, LRP1, OLA1, SEMA4C, SBNO1,
FAM185A, MYCT1, PTDSS1, PJA2, SLC6A4, TACC2, TCTA, SNAP29, QTMAN, IL22RA1, LCN2, AP5B1, ATXN2, CERS1, TUBA4A, HELZ, CORT, BCORL1, NIPSNAP2, LYPD3, VPS13C, NAA25, MRPL35, PTX3, ADD3,
AARS2, TRMT5, PI4K2B, FSD1L, SNAP91, ZNF296, HR, CNOT2, KDM2A, SPATA33, CD55, RGS9, VEGFD, POLR2L, FJX1, BFAR, TMED2, DAB2, SPAG7, ABLIM3, HEPHL1, XDH, CARHSP1, ABHD17B, NOXO1,
RPL3, KRTAP4-6, IER2, C19orf44, YIF1B, SMCR8, MTOR, ZNF821, FYN, AQP3, ABHD8, TNS3, ADGRV1, TOB1, PSME2, AKNA, LRRC38, SLC11A2, TTLL13, PPFIA3, SNRNP70, SAMD11, SLC71A3P, ZNF141, CSGALNACT1,
PKP3, GATM, ZFAND6, TRAV41, BANK1, TMEM44, SETX, DPH6, P4HA2, ADGRF1, NDUFS2, TSPAN13, DNAH5, KLHL28, LPP, MAP2K2, ZNF343, NBL1, CSF3, LARGE1, DIO2, SAXO1, FAM216A, SEC61B, RPS5,
UQCRH, CCDC88C, STARD13, UBE2F, ELAVL1, MTMR11, PPP2R2A, TOMM7, ZNF608, PHF12, ITGAE, ZNF146, TFF3, PTHLH, KLF10, MISP3, TRAC, OTUD6B, CCNK, URI1, ROR1, SUCLA2, SNRNP40, GNAI1, AKR1B15,
NAA38, MRPL4, UTP3, NINL, SRMS, MDN1, GCAT, RAP1A, TRIM9, SLX4IP, CXCL8, CORO1B, HOMEZ, KRTAP20-4, ACAA1, SLC37A3, SHFL, PPP1R12B, NAA30, ZCCHC24, NOL7, ANXA2, SEC16A, UBXN4, ZNF488,
WEE1, CASC3, FAM107B, MICALL1, ARAP2, SECTM1, UTP25, SNED1, EFEMP2, PCCA, WDR83OS, UBASH3A, DCAF5, DDX6, SIGIRR, COA1, PMM2, GRK2, SPACDR, MAL2, PPM1F, RUFY3, ANKRD13C, TCAF1, AAAS,
ZNF780A, SLC67A1, NDUFB7, PANX1, CPS1, OR4K5, MYL5, IFT38, NR2E3, PELI1, ENO1, LAMA4, DNMBP, TMCO2, ITGB2, CYB561, CFAP74, SAXO2, PRPF4, DOP1A, TXNDC11, TRPM4, DLG3, SORL1, IL13RA1,
PLAU, SERPINB1, TBC1D8, SKA1, NUBP1, RNF207, RAP2A, SEMA5B, NCOR2, FASTKD4, PRPF40A, COX5A, USPL1, CNBD2, HPD, KLRD1, UBXN11, MECOM, OPLAH, PDXP, GRPEL1, MMP9, FGF14, FBXO38, VNN2,
SDSL, TM4SF4, TSPYL2, TAF13, TOGARAM2, ARHGEF18, EPS8, C15orf61, LAMC2, HEY2, ST20, MTERF3, WFDC3, FNIP2, RELA, RAD51C, UBC, PABPC4L, C1QTNF9, MED9, GALNT2, VARS2, CCNT1, ATP5PB, CCDC57,
SLCO1B3, NBEAL2, PIP5K1A, DUSP12, E2F6, KRTAP1-5, UBE2C, AP2M1, MAD2L2, SCLY, PIEZO2, MIEF2, PI3, CBLL1, ATP5F1E, CAND1, EPC1, ISL1, CABYR, RPL3L, PEX2, ATP8B4, GBA1, HMBOX1, LPIN3,
MSMP, STPG1, CLMP, PEX11B, CCN5, ZMIZ1, PRKAG2, CEP112, ZNF75D, SND1, SLC25A22, ADI1, PTMS, SEC31B, H3-3A, S100A16, ZWILCH, SCUBE2, ST6GAL1, FSIP1, MMAB, STAU2, ACY1, ARL4A, LDB3,
COX7A2L, ERF, MTLN, GEN1, DYRK1A, LPIN2, ARF6, ALDH7A1, KCNAB2, PEX14, SNRPB, SERINC2, TXLNA, ALG1L1P, EIF4G1, TRIM6-TRIM34, TMA7, EVC2, DYNC1I2, IL24, ALPK2, OBSL1, FHL2, MYC, TXK,
TPGS1, PCGF2, UGDH, CAVIN4, GFM1, ANTXRL, LYPLAL1, SCPEP1, SKIDA1, ATP6V0D2, NAPEPLD, ZNF416, NLRX1, MROH6, AGPAT1, MZT1, ATG2B, ELK1, TMIE, COX7C, GBP5, DSP, COL13A1, CACNA1S, PROS1,
ARL4D, LENG8, RPS7, MYO1B, HSD17B8, KRT18, GPR83, STAMBP, AP2S1, AUP1, BIVM, TCEANC, SRCAP, GAS2L3, FAP, ADAP1, SLC38A10, MED20, RNF13, LMBR1L, DOC2A, PROKR1, BRIP1, C6orf62, SS18L2,
BCL9L, TTLL8, GIGYF2, NAPB, FGB, GZF1, TNK2, GLUD1, PRKCE, RAD23B, ABCD3, PLEC, KPNB1, CNOT6, MAGEF1, EPB41L4B, DZIP3, RTKN, NR1D2, S100A1, KHDRBS1, TRERF1, EIPR1, SOS1, MLLT6,
HDGF, SLC24A1, NADK, KLC4, MTHFD1L, METTL25B, SPIN4, LZIC, TJP2, ALG14, GPATCH8, SLC1A5, AP1M1, PALMD, ZNF184, MNAT1, HOOK2, NDUFV1, RNF168, CDH26, RIOK3, BIVM-ERCC5, PRRC2C, CCDC70, SDHC,
EML1, C11orf86, BORCS7, ANKRD39, PRKRIP1, ADIRF, SLC16A3, PSMD1, CLCF1, PDK2, MLX, AKIRIN1, LOC402624, LARP6, IMP4, SMURF1, CDC42EP4, MAST3, GDF5, PITPNM2, AP1B1, NR2C1, MAP3K11, FERMT1, ADAM15,
RBMX2, ENPP1, WDR89, IQCN, GOLT1A, CEP83, MAP4K5, IMPDH1, CCDC43, MED8, AMDHD1, DDIT3, TSPAN8, NR4A1, ZDHHC20, BPNT2, SMCHD1, RPA3, TJP1, ANAPC13, AGR2, OTULIN, LSM5, NOL4L, THTPA,
MC1R, WIPF1, ARF4, MIGA2, OXSM, CDC23, MSL1, OTUD5, GALNT6, C9, GPAA1, ATL1, KIF11, MBL2, ID1, DLGAP5, PTK2, SNRPD2, MCF2L2, HRH1, UGT2B15, DHX30, DEPP1, SLC38A6, ETV1,
CDC25C, RAB27A, CTCF, TTC12, SEPHS1, SP140L, SBK3, ABTB2, LYRM1, NCBP2, WWC2, RETREG3, FDPS, BIRC2, SHISA5, PKN2, ISG15, MEF2C, TFAP2A, CCDC92, FASTKD1, CHML, YARS1, ST3GAL6, TICAM1,
WTAP, MME, AKT3, ARPC5, ERRFI1, HSP90AB1, RNASET2, ARV1, ABCD4, PPIC, PRUNE1, RAP2C, CBX7, CCDC102B, LIFR, ALDH3A1, ZNF549, ITPKA, NEMP1, TRIM41, TBC1D1, RAB11FIP5, MACROH2A1, NIPAL4, STAU1,
TENT5A, FRMD3, TRBJ2-2, PTCH1, APOO, BCL2L1, LDB2, C10orf55, ANTXR2, ODAPH, CDKN2C, POFUT3, GPER1, CITED2, GATB, CLU, FBXL3, PALM2AKAP2, DMXL2, C5orf52, PTRH2, ZNF565, GM2A, NTPCR, MAD2L1,
BCKDK, SLC25A42, POLM, C7orf57, TRPC1, MYL10, METTL3, HRAS, SELENOP, TMCO6, SH2B1, NBR1, ZMYM2, PCBP4, ZNFX1, MEN1, RND1, LGALSL, NPHP4, MTG2, STK10, TOMM40, NUPR1, NCEH1, DUSP5,
ZNF148, S100A10, AHNAK2, PYCR2, RBM18, LPCAT3, VXN, PDIA5, GLA, SLCO4A1, MKNK1, SPINT2, RANBP1, ZHX1-C8orf76, PLEKHA6, RHOBTB3, VAV2, RNPEPL1, DNMT1, ZYX, POU3F2, FKBPL, CUTA, ZNF837, STIM1,
ENKD1, LMBR1, CCDC88B, APBA2, SYT7, DHFR2, TAGLN2, METTL25, TFDP2, ADCK2, RNFT1, LRRFIP2, CFAP61, CDIP1, VPS72, SMG9, ZNF670, GABARAP, RUNX1, GNPAT, GNAI2, DBI, TGFA, YEATS4, CCN2,
EIF3D, TBX15, UQCRC1, XPNPEP1, NFKBIZ, MCPH1, NEDD4, PEAR1, FLOT1, CANT1, LNP1, PARP12, CCDC93, PSMC4, SUGT1, ROBO2, LUC7L3, ZC3H12C, SIX2, KRT15, COL16A1, TZMP1, GDF15, DNAL1, FOCAD,
C16orf95, PCTP, ANKRD33, GNAL, SIRT1, RSL24D1, ANKRD29, MSANTD2, CMBL, DNAJC16, TERF2IP, PSMA3, CLDN2, XKR8, LRP2BP, KLRK1, IGFBP6, IQANK1, GPRC5A, VDAC2, BORCS5, C6orf141, FAM53B, TMEM14C, MXRA7,
PTGFR, EMSY, ALG6, CCDC117, MTR, STK32C, ITGA7, MTARC1, CDCA2, PIP4P1, CDHR4, LRRC24, ACYP1, RAB30, CIART, SORD, DPH5, DENND5B, ZNF219, CSNK1E, HIVEP3, CEP170, SEMA6D, ID2, PSMB10,
RFESD, RRM2, ZNF670-ZNF695, MED12, HMGA1, RHOC, PRDX1, VPS51, PRCD, TARS1, SYNGAP1, CLSPN, AHCYL1, SLC2A13, YARS2, MLKL, WDR83, MBD4, RCC1L, H2AX, CAST, BUD31, SIVA1, CAPN2, ETFA,
ZNF23, ANK3, CCDC51, ATR, TBCD, IFT140, XPO6, GJC1, THAP9, KNTC1, KLHL41, MOB3A, F13A1, AKR1B1, ARFGAP2, TMEM156, ZNF839, PLAUR, LAMB4, FKBP2, LPCAT4, DOT1L, MAPK9, PAX6, CPA4,
ST7L, PRPF6, HNRNPH2, PAXX, HMCES, PSMD13, CEP350, ITGB8, NDUFB10, RDH5, CLCN6, ARSG, NT5C2, TJP3, ABCA5, MZB1, SMC6, SEMA4A, NEK9, STK40, TSPAN1, ADAMTSL5, STRIP1, SLC35A2, LYG2,
PLA2G2E, KANK2, RRP12, FGF1, RMND1, PROSER2, SLC17A8, ULK4, BRF1, PAX9, RYR3, C1D, JDP2, RIN2, GLOD5, SETD3, ANGPT1, FAM20C, EVL, PDE8A, KRT19, RGL3, SNX1, KCNMB2, PDP2,
STK35, RBM20, SERPINH1, MVB12A, FLNC, MRPL41, APOL2, OXNAD1, NAGLU, ZNF808, GJC3, NUDT19, CREBRF, VPS54, ZNF678, TRPV2, SLC43A1, TPRA1, TMC6, TGIF1, FAM9A, TMEM144, DRC3, NOLC1, MYBBP1A,
SERPINB8, CDIPT, CCDC12, MAZ, CMIP, R3HCC1L, CDH24, CRADD, SLC25A44, TRIM47, FUNDC1, AASS, MB, SLC25A45, CNTROB, GGA1, MIER1, NDUFB9, CEP250, GFER, ALYREF, KDM4B, FRA10AC1, WDR1, ETHE1,
ROBO4, ADRM1, MCL1, ITGA6, SLC25A25, SRSF3, MOGS, URB1, CCT6B, FGD6, PYGL, SLC66A2, SNRK, ARHGAP32, ZNF484, SCRN2, KDM5C, N4BP2L2, MYOC, HM13, PCDHAC1, FASTKD2, DHFR, ATP6V1D, DENND2A,
ACAD9, ADAM8, CHCHD3, HNRNPH1, PLTP, SLC35G1, DRP2, MAP1S, JOSD1, TFB2M, EPHB3, TRIM25, MAD1L1, ITGA2, FBXL19, ZNF672, GLMP, EBI3, ADGRE5, PEA15, CDC42EP1, CHN2, GYS1, UBB, ATOSB,
TIMM17A, ZFHX2, DLX2, INTS4, ALDH1A3, POPDC2, CLCA2, GMNN, CXCL3, KIFC1, RGS10, GTSE1, MBP, ATXN10, CFAP53, HDAC7, CLK4, PPP1R11, RUBCNL, AVL9, TM7SF3, INTS9, SEC23A, PDE2A, DOCK7,
MAIP1, SPRY4, MLXIP, SCRN3, SNX25, PNRC1, DHX57, ADAMTS6, METTL5, ATP2B4, CCDC42, CCDC59, SLAIN2, CSRNP3, TP53, MYO5A, SAP18, SLPI, RAB6A, PLIN1, LCMT1, LRRC8E, STN1, TSN, QPCTL,
PTTG1IP, PLGRKT, SFT2D3, PRR34, VPS13D, ZNF321P, TPD52, METAP2, WWC1, TXN, EFTUD2, IKBKE, RNF113A, ZBED6, RFX2, DYSF, APBB3, NUMB, SHOC2, CFAP298, SPTAN1, PPP1R15A, RBBP6, UACA, FAR1,
CLIP1, PDLIM4, ITGB3BP, BRD3, ITCH, PDLIM2, PMEPA1, LIN9, TECPR1, IQGAP2, TOR3A, EHBP1, KTN1, RERE, CEP128, LEMD1, TAFAZZIN, MPHOSPH8, GLDC, MOB1B, CCDC190, C1RL, ANKRD16, NNT, MIOS,
PPP3R1, TRIM6, FERD3L, CNOT12, CDCA7L, DRAM1, DAXX, EDEM1, IL20, EYA3, FLII, PRKN, C3orf80, GAPDHS, TRMT61B, GAS6, SKIL, TRIB1, KLC1, BABAM2, TET1, EXD1, AMN1, TPT1, ZNF564,
BAG6, RFX1, LMAN1, CDKN2D, RAD51, BACH2, DCAF11, TMEFF2, FUZ, ATP1B1, MAPDA, TWF1, PCOLCE, MITF, APPL1, DBP, FRMD4B, TSG101, PLEKHA7, DNAJB4, PDCL, NQO1, MGME1, KLHL5, CHPF,
SKAP2, SIAH1, FAM3C, TPD52L2, MGST3, CA2, GEMIN8, PPP1R9A, BAZ1B, CFDP1, SYNE1, USP36, DDHD2, FEZ2, MTARC2, GCDH, SPACA5, TANGO2, FLNA, IMPA1, MID1, RBM4B, FGF5, PRDX6, PHLDB3,
RHBDF2, GDPD4, RPL26, S100A6, STXBP1, CBFB, H3C1, KRTAP11-1, PLA2G4D, ZNF274, TRIM34, CEMP1, NCBP2AS2, SMS, ZNF619, DPP4, EXPH5, EML6, DNAJC27, CDC20, THYN1, SHTN1, ZBTB21, ALDH1A2, CCDC25,
HELZ2, PCNA, MFSD11, SSR4, APBA3, RNF24, CSKMT, ADRA1D, PTGDS, HINT3, PERP, PTGR3, EIF3E, CD320, MYLK, TMEM150A, SRPX2, ABCA10, BAALC, DCAF6, LRRC58, IL4I1, ASMTL, WDR25, C10orf143,
NETO2, ARL14EP, CHMP7, STAC, TENM1, PDXK, SLC20A1, ZNF768, ATG10, RRAD, G0S2, RBM19, ANKRD28, DYNC2I2, SDC3, PDGFRB, CSF1R, KLC2, MRPL20, CCDC9, CASD1, B3GLCT, GRAMD1B, CALML4, TUBAL3,
BRICD5, MBOAT2, RFFL, DRAP1, PBX1, FIMP1, UAP1, PSMG2, NOTCH2NLA, ZC3H15, KLF7, MRPL18, C3AR1, PNISR, RPL13, NMI, ITGA5, METTL23, GXYLT1, CCNT2, UMODL1, CLIP4, AZI2, RGS20, SEMA4B,
HAGHL, CACNA1G, GNPDA1, PRNP, MOB4, SEC24A, C8orf58, ZNF529, TDP2, RPRD1B, QARS1, NOP10, KIAA0513, TRAV40, SHB, ARHGEF10L, KRTAP23-1, FAM76A, TSPAN10, ZNF268, VNN3P, CSNK1D, H2BC3, TUBA4B, SYNPO,
NCLN, STEAP4, PRKD3, F2, BZW1, ECSIT, ASNSD1, ZNF625-ZNF20, ITFG1, EIF3A, NPTN, DDIT4, PIKFYVE, SMARCA4, HSPE1, DEF6, NOA1, HOOK1, LANCL1, PIWIL2, EFHC1, ALCAM, NPW, SAT2, TIGD2,
ENOSF1, CYB5R4, VNN1, TMEM198, IFRD1, CLK1, POLR2D, CPVL, MIEN1, IPPK, PRR7, EEPD1, STAT4, NUTF2, POLA1, ENTPD8, CD46, KCTD6, TTI1, MAP7D3, NKIRAS1, ZNF28, GSS, CCDC186, CHAF1A,
PYGB, IRF9, ABCA7, INO80, GLG1, ITGA1, FANK1, TSHZ1, DIAPH1, NTNG1, ERH, SMAGP, TMEM102, DPAGT1, CD70, RASAL2, BRINP2, FHAD1, TFF2, TOMM5, PDLIM7, EBAG9, PRR5L, HACL2, CEP135,
RASA2, SGPP1, RBM41, LSM4, SH3BGRL3, MAP4K2, NINJ1, USF1, ZNF620, ANK2, DUSP1, HMGA2, SYTL5, CLDN6, PLEK2, CS, MRPS30, KDM5A, PLSCR4, PSMB1, KPNA7, STT3B, EPS8L1, ZBTB26, ADISSP,
RAVER1, ZNHIT1, ZGLP1, HSPD1, FABP6, MUC5B, NT5C, LEMD2, ACBD4, PNKD, SPEG, FADS1, UGT8, GTF2E2, ZNF544, HELLS, CHMP4B, SMKR1, GATAD2B, CREB3L4, HIKESHI, SELPLG, ECE1, ATAD2, METTL21A,
ZFHX3, HNRNPF, ODAD1, HESX1, TMEM120A, ARF3, FRS3, TMEM234, CEP170B, RASGRP2, PLIN3, GOLGA2, MFSD8, SIRT7, ZNF215, PTAFR, TES, MTSS1, GALNT3, SPOCD1, MBNL1, ARL8B, GPI, PPIP5K2, PIM3,
ABCB9, EDEM2, LPAR6, ANKRD23, PEX13, JAGN1, UMPS, TPRN, SRGAP3, PRDM8, DDB2, RAB10, SPTBN5, ZNF239, ATP9A, TSPAN3, FAS, M6PR, SPEF2, ZNF438, ZNF225, CA11, MAFG, INTS5, CRYGS,
CIP2A, DBNL, SGO1, LIG1, TMEM240, WNT2B, S100A5, RCC1, DNAJB5, LMNA, MFSD1, VEPH1, DUSP21, ZNF804A, SDCBP, RBM15B, ZFP91, EHBP1L1, RIC1, PRLR, CFAP20DC, PABPC4, ATXN7, TIMM22, ARHGAP23,
THOC2, UQCRQ, TBC1D21, S100A9, COPA, SCGB2B2, TEF, PM20D2, ESCO1, CNRIP1, MISO1, RHCG, HDGFL2, AHR, CPA2, TXNRD1, ATP6V1A, HTR1A, TMEM239, VAMP3, PLEKHA2, NR2F1, PMS2, MPP3, ACSS2,
RBM26, MFF, SLC33A2, WASHC5, IGBP1, SMCO4, PNO1, RCOR1, SLC47A2, DHX35, KCTD16, CDK4, ANKHD1-EIF4EBP3, SYNRG, HAGH, ZNF24, SSBP3, TIMMDC1, TRAF2, DRC10, SMARCA1, PDE11A, PRAC1, CCNG1, ZSWIM1,
PKIB, RFLNA, CUL3, TP53INP2, MICAL2, RBM38, ACADM, ZNF550, FBXO27, SDK2, MAP3K9, SERGEF, TMEM11, EPN3, CHD1, FOSB, TOP3A, GSAP, REXO5, GMPR, NPLOC4, SMIM10L2B, ABCA2, CATSPER1, CMTR1,
HMGCS1, SSC5D, DRG1, PROCR, HACE1, ACOT13, GDF9, LETM1, AMOTL2, ATAD2B, STX2, SETDB1, PAPLN, FCHO1, MTHFS, OCC1, EMG1, SEPTIN9, C3, EPOR, RIN3, WDR11, SZRD1, CTHRC1, ANAPC5,
SLC52A2, IDI1, SPPL2B, PDIA3, PPTC7, PITRM1, ELP5, MCMBP, DCTPP1, ELOVL6, HOXD12, TMEM131, TMEM106B, SORBS3, SH2D5, MCM4, DACT3, OR2L13, C11orf91, ADORA1, DHRS3, MRPS31, PRDX4, TMEM91, ZNF256,
ZNF674, CD58, ABCC11, PTP4A2, ADGRG6, EVA1C, CFAP69, GORASP1, NEK6, METAP1D, GNS, ARFRP1, FBXO36, CNTNAP2, ARMC5, EFNA5, IFIH1, PACRGL, RAB3A, EIF1, WDPCP, TMEM120B, CABLES1, CCNL1, LPAR2,
EIF2B5, MAST2, SPG11, SP1, CAPRIN1, BNIP3L, PAPSS2, BBS5, CSNK2B, EPRS1, MTMR10, C6orf89, RBM7, NAA80, SYNDIG1, STAT2, ARID1B, SLITRK6, ZNF766, SLC26A8, CFAP68, MCAM, MEAK7, CCDC121, MFN2,
TMEM101, SNAP47, ALDH3A2, ACTR10, NOXA1, SEC31A, FMO5, IFNGR1, MRPL44, TNFRSF19, RSRC2, ARL5A, SEMA3G, SH2D6, AHI1, SLC19A2, TTC17, SRSF4, HSPBAP1, MVK, CPNE4, SATB2, CRY2, G3BP2, TMEM170B,
WRAP53, ENO2, TRIM39, ARHGAP11A, ATP5F1A, HNRNPL, LDHA, FLVCR2, ETFDH, TTYH3, CUZD1, RPS4X, BORCS7-ASMT, UQCC1, CATSPERD, HMGB2, MMP13, USP54, LBH, LNX1, MUTYH, PPM1M, ATP5MG, MNT, NUP43,
ULK1, SMIM15, VMA22, GPATCH2L, EGF, CSNK1A1, MKKS, URGCP, BRI3, RAB11A, NAV2, PCNX2, RAB19, TRAPPC4, CMC4, TENT5D, EMC2, KIF5C, LHFPL5, SLC25A39, XTBD1, VAMP7, KYNU, NEDD1, CAMTA2,
MROH1, OAS1, PGAP4, SLC35F3, BBC3, ZNF77, ATG2A, FMNL3, POLR2M, OS9, ACVR1, ZDHHC9, SLC2A1, TEX2, COL4A6, ADAMTS3, NHSL3, PREB, HDAC5, RNF150, BHLHE40, TMEM167A, MED12L, MAFK, RLF,
ZFYVE16, UBE2A, MROH8, CCDC85C, CLASP1, ZNF567, HRCT1, FBLIM1, TFRC, HPN, RNF187, BCAR3, SGTA, ME1, FSTL1, MTRNR2L5, NSFL1C, CTNNA1, CHKA, ARL6IP5, TLCD5, PUS10, GADL1, HSD17B12, POLR2B,
GSPT2, GAD1, TNFSF18, PACS1, MT1F, RBM25, MMP24OS, SIRPB1, TPCN1, ATG12, DDX27, RHOBTB2, MISFA, CACYBP, DDX10, CTSC, SLC39A14, FAM135A, TPM3, SRP68, WDR13, HEBP1, EXOC2, COG1, SRGN,
TOP1MT, ANKRD22, INPPL1, VCAM1, RAB3D, CPED1, SPPL2A, IRF2BPL, AGRN, EXD2, NMNAT1, SLC25A6, PIK3C3, FBXO4, BCL3, FAM177B, P2RX4, ZGPAT, PFN1, SEC24B, LACC1, MRTFA, CALM1, SRSF9, CLDN12,
EMC4, MAPK8, MELTF, PI4KB, CD68, LOXL1, UBE2G1, EVC, AAR2, ZNF827, EARS2, ZNF675, KDELR2, DNASE1L3, MMUT, LTBP1, ARFIP1, FOXRED1, IPMK, MUC1, ISG20, ABLIM1, GLE1, HINT2, GPANK1,
C11orf68, TOP6BL, GLB1, BIN1, MYL12B, NPAS1, PDCD11, GAPDH, AGPS, CCSAP, TTC13, HNRNPD, EP400P1, DCDC2B, EEF1D, VRTN, TNFRSF18, DUSP16, MSANTD4, SLC9B1, NDUFAF5, TRAJ6, LBR, AK4, TBL1X,
NUCB1, SRSF7, TXLNB, ZNF875, SPTBN4, KAZALD1, TTC9, TMEM126A, LIPT1, ZNF446, ABR, NDRG2, VPS26C, TOE1, ERO1B, HDDC2, TMEM82, DGKA, ZNF333, RCAN3, CKS1B, ZSWIM6, MAP4K3, SCARF1, UROS,
TTC7A, NUP37, CDC45, ORC6, S100A3, CYFIP1, SPAST, ARL2BP, DNER, SPTLC3, MLEC, RCSD1, ZNF785, DCDC2, VSIG8, COQ7, CDYL, MSANTD3, MARCHF4, CPLANE2, REEP4, ANKRD40CL, TMBIM1, SHC1, BICRAL,
ZSWIM8, CTTN, LRRC61, PRKCH, LAPTM4A, SMPD2, DUSP23, INTS14, ASB3, FOXD1, ADGRF4, ZNF12, FOSL2, PHB1, FAF2, SCG5, GEMIN2, SYS1, ANTXR1, GJB2, ZNF251, SEMA3E, PCNX4, NR1D1, STX3,
C11orf16, RIC8B
